Set: itgb4
Organism: Homo sapiens
Source: Harmonizome dataset GeneRIF Biological Term Annotations
Set type: biological term
Association: gene-biological term associations from literature-supported statements describing functions of genes
Measurement: association by literature curation
integrin, beta 4. Integrins are heterodimers comprised of alpha and beta subunits, that are noncovalently associated transmembrane glycoprotein receptors. Different combinations of alpha and beta polypeptides form complexes that vary in their ligand-binding specificities. Integrins mediate cell-matrix or cell-cell adhesion, and transduced signals that regulate gene expression and cell growth. This gene encodes the integrin beta 4 subunit, a receptor for the laminins. This subunit tends to associate with alpha 6 subunit and is likely to play a pivotal role in the biology of invasive carcinoma. Mutations in this gene are associated with epidermolysis bullosa with pyloric atresia. Multiple alternatively spliced transcript variants encoding distinct isoforms have been found for this gene. [provided by RefSeq, Jul 2008] (NCBI Entrez Gene Database, 3691)

Genes (7):
- S1PR1 (sphingosine-1-phosphate receptor 1)
- MET (MET proto-oncogene, receptor tyrosine kinase)
- PTK2 (protein tyrosine kinase 2)
- ITGA6 (integrin subunit alpha 6)
- SHH (sonic hedgehog signaling molecule)
- HGF (hepatocyte growth factor)
- ITGB4 (integrin subunit beta 4)
